Organism: Mus musculus
Source: MSigDB 2026.2.Mm, Mammalian Phenotype Ontology

Members (19):
- Arhgap32 (Rho GTPase activating protein 32)
- Arhgef9 (CDC42 guanine nucleotide exchange factor 9)
- Baiap3 (BAI1-associated protein 3)
- Car1
- Chd8 (chromodomain helicase DNA binding protein 8)
- Fgf13 (fibroblast growth factor 13)
- Gabra1 (gamma-aminobutyric acid type A receptor subunit alpha 1)
- Gabrb3 (GABRB3, gamma-aminobutyric acid type A receptor subunit beta 3)
- Gabrg2 (gamma-aminobutyric acid type A receptor, subunit gamma 2)
- Glra1 (glycine receptor, alpha 1 subunit)
- Hgsnat (heparan-alpha-glucosaminide N-acetyltransferase)
- Iqsec3 (IQ motif and Sec7 domain 3)
- Lhfpl4 (lipoma HMGIC fusion partner-like protein 4)
- Nbea (neurobeachin)
- Nlgn2 (neuroligin 2)
- Plaa (phospholipase A2, activating protein)
- Slc6a5 (solute carrier family 6 (neurotransmitter transporter, glycine), member 5)
- Slc9a9 (solute carrier family 9 (sodium/hydrogen exchanger), member 9)
- Trim3 (tripartite motif-containing 3)

Gene set: MP_DECREASED_MINIATURE_INHIBITORY_POSTSYNAPTIC_CURRENT_AMPLITUDE
decrease in the size (height or maximum displacement) of the miniature inhibitory postsynaptic current wave
Exact source: MP:0014385
